Disease: familial erythrocytosis 6
Species: Rattus norvegicus
Database: Rat Genome Database disease ontology annotations
Description: A primary polycythemia characterized by high oxygen affinity hemoglobin and compensatory polycythemia that has material basis in heterozygous mutation in HBB on chromosome 11p15.4.
Identifier: DOID:0111632
Synonyms: beta-globin type erythrocytosis; beta-globin type polycythemia; ECYT6; erythrocytosis 6
Parent terms: is a primary polycythemia
Evidence codes: ISO sequence orthology

Genes annotated directly (1):
- Hbb-b1 (hemoglobin, beta adult major chain): ISO from OMIM; ISO from ClinVar PMID:10722117; ISO from ClinVar PMID:8037197
